Pathway: IL1
Species: Homo sapiens
Database: NetPath, ConsensusPathDB

Genes (54):
AKT1 ATF2 CHUK DOK1 ELP1 FBXW5 IKBKB IL1A IL1B IL1R1 IL1R2 IL1RAP IL1RN IRAK1 IRAK2 IRAK3 IRAK4 JUN MAP2K3 MAP2K4 MAP2K6 MAP2K7 MAP3K14 MAP3K2 MAP3K7
MAPK1 MAPK14 MAPK3 MAPK8 MAPK9 MYD88 NFKB1 NFKBIA PEDS1 PEDS1-UBE2V1 PELI1 PELI2 PIK3R1 PIK3R2 PLA2G4A PPP6C PTPN11 RB1 REL RELA SOD1 SQSTM1 TAB1 TAB2 TAB3
TOLLIP TRAF6 UBE2N UBE2V1
